GO term: glutamate secretion
Species: Bos taurus
Database: Gene Ontology annotations
Description: The controlled release of glutamate by a cell. The glutamate is the most abundant excitatory neurotransmitter in the nervous system.
Identifier: GO:0014047
Parent terms: is a dicarboxylic acid transport; is a acidic amino acid transport; is a secretion by cell; is a nitrogen compound transport
Aspect: biological process
Evidence codes: IEA electronic annotation; ISS sequence or structural similarity

Genes annotated directly (2):
- KCNK1 (potassium two pore domain channel subfamily K member 1): involved in, ISS
- GJA1 (gap junction protein alpha 1): involved in, IEA
